# response to sorbitol

Organism: Mus musculus
Source: Gene Ontology annotations
Aspect: biological process
Evidence codes: IEA electronic annotation; ISO sequence orthology

Any process that results in a change in state or activity of a cell or an organism (in terms of movement, secretion, enzyme production, gene expression, etc.) as a result of a sorbitol stimulus.

Genes annotated directly (2):
- Kat7 (K(lysine) acetyltransferase 7): involved in, IEA; ISO
- Cdt1 (chromatin licensing and DNA replication factor 1): involved in, IEA; ISO

Further genes annotated to more specific terms (2):
Akt1, Mapk13

Identifier: GO:0072708
Synonyms: response to glucitol
Parent terms: is a response to carbohydrate
Child terms with annotated genes: cellular response to sorbitol (2)
